Organism: Gallus gallus
Source: Gene Ontology annotations
Aspect: biological process
Evidence codes: IBA biological aspect of ancestor; IEA electronic annotation

Genes annotated directly (5):
- ICE2 (interactor of little elongation complex ELL subunit 2): involved in, IBA; IEA
- POLR3B (RNA polymerase III subunit B): involved in, IBA; IEA
- SNAPC1 (small nuclear RNA activating complex polypeptide 1): involved in, IBA
- SNAPC3 (small nuclear RNA activating complex polypeptide 3): involved in, IBA
- SNAPC4 (small nuclear RNA activating complex polypeptide 4): involved in, IBA; IEA

GO term: snRNA transcription by RNA polymerase III
The synthesis of small nuclear RNA (snRNA) from a DNA template by RNA Polymerase III (Pol III), originating at a Pol III promoter.
Identifier: GO:0042796
Synonyms: snRNA transcription from Pol III promoter; snRNA transcription from RNA polymerase III promoter
Parent terms: is a transcription by RNA polymerase III; is a snRNA transcription
